Organism: Homo sapiens
Source: miEAA, miRPathDB GO Cellular component mature

microRNAs (4):
hsa-let-7c-5p, hsa-miR-223-3p, hsa-miR-142-3p, hsa-miR-451a

microRNA set: interleukin-6 receptor complex
